Organism: Mus musculus
Source: miEAA, NPInter mature

microRNAs (8):
- mmu-miR-6539
- mmu-miR-6410
- mmu-miR-142a-3p
- mmu-miR-488-3p
- mmu-miR-760-3p
- mmu-miR-5124b
- mmu-miR-7239-3p
- mmu-miR-128-3p

microRNA set: NONMMUG041207
